SMARCD2
Homo sapiens, Harmonizome dataset Pathway Commons Protein-Protein Interactions

SWI/SNF related, matrix associated, actin dependent regulator of chromatin, subfamily d, member 2. The protein encoded by this gene is a member of the SWI/SNF family of proteins, whose members display helicase and ATPase activities and which are thought to regulate transcription of certain genes by altering the chromatin structure around those genes. The encoded protein is part of the large ATP-dependent chromatin remodeling complex SNF/SWI and has sequence similarity to the yeast Swp73 protein. Alternatively spliced transcript variants encoding different isoforms have been found for this gene. [provided by RefSeq, Jul 2008] (NCBI Entrez Gene Database, 6603)

Link: http://www.ncbi.nlm.nih.gov/gene/6603
Set type: interacting protein
Association: protein-protein associations from low-throughput or high-throughput protein-protein interaction data
Measurement: association by data aggregation

Genes (55):
- SMARCAD1 (SNF2 related chromatin remodeling ATPase with DExD box 1)
- BCL7B (BAF chromatin remodeling complex subunit BCL7B)
- SMARCC2 (SWI/SNF related BAF chromatin remodeling complex subunit C2)
- NUDCD2 (NudC domain containing 2)
- SIRT1 (sirtuin 1)
- BRCA1 (BRCA1 DNA repair associated)
- ARID2 (AT-rich interaction domain 2)
- BAZ1B (bromodomain adjacent to zinc finger domain 1B)
- SMARCA2 (SWI/SNF related BAF chromatin remodeling complex subunit ATPase 2)
- UNKL (unk like zinc finger)
- KYNU (kynureninase)
- CHD7 (chromodomain helicase DNA binding protein 7)
- SMARCD3 (SWI/SNF related BAF chromatin remodeling complex subunit D3)
- GRB2 (growth factor receptor bound protein 2)
- PBRM1 (polybromo 1)
- H3C15 (H3 clustered histone 15)
- TP53 (tumor protein p53)
- AARSD1 (alanyl-tRNA synthetase domain containing 1)
- CACYBP (calcyclin binding protein)
- H3C2 (H3 clustered histone 2)
- PARP1 (poly(ADP-ribose) polymerase 1)
- STUB1 (STIP1 homology and U-box containing protein 1)
- XRN1 (5'-3' exoribonuclease 1)
- BMI1 (BMI1 proto-oncogene, polycomb ring finger)
- SMARCE1 (SWI/SNF related BAF chromatin remodeling complex subunit E1)
- RBBP5 (RB binding protein 5, histone lysine methyltransferase complex subunit)
- BPTF (bromodomain PHD finger transcription factor)
- MLLT1 (MLLT1 super elongation complex subunit)
- SMARCC1 (SWI/SNF related BAF chromatin remodeling complex subunit C1)
- SMARCD1 (SWI/SNF related BAF chromatin remodeling complex subunit D1)
- TP73 (tumor protein p73)
- TOP2B (DNA topoisomerase II beta)
- ACTL6A (actin like 6A)
- BAG2 (BAG cochaperone 2)
- SRGAP3 (SLIT-ROBO Rho GTPase activating protein 3)
- UBC (ubiquitin C)
- MLF1 (myeloid leukemia factor 1)
- FKBP5 (FKBP prolyl isomerase 5)
- MLF2 (myeloid leukemia factor 2)
- RNF2 (ring finger protein 2)
- PHF10 (PHD finger protein 10)
- SMARCB1 (SWI/SNF related BAF chromatin remodeling complex subunit B1)
- LEFTY2 (left-right determination factor 2)
- DPF2 (double PHD fingers 2)
- SMARCA4 (SWI/SNF related BAF chromatin remodeling complex subunit ATPase 4)
- TP63 (tumor protein p63)
- SS18 (SS18 subunit of BAF chromatin remodeling complex)
- H4C6 (H4 clustered histone 6)
- RELB (RELB proto-oncogene, NF-kB subunit)
- BCL7A (BAF chromatin remodeling complex subunit BCL7A)
- CUL3 (cullin 3)
- ARID1A (AT-rich interaction domain 1A)
- PSMD2 (proteasome 26S subunit ubiquitin receptor, non-ATPase 2)
- BRD7 (bromodomain containing 7)
- ARID1B (AT-rich interaction domain 1B)
